Gene set: LIMK1
Organism: Homo sapiens
Source: Harmonizome dataset KEA Substrates of Kinases
Set type: kinase
Association: substrate-kinase associations from low-throughput or high-throughput phosphoproteomics data
Measurement: association by data aggregation
LIM domain kinase 1. There are approximately 40 known eukaryotic LIM proteins, so named for the LIM domains they contain. LIM domains are highly conserved cysteine-rich structures containing 2 zinc fingers. Although zinc fingers usually function by binding to DNA or RNA, the LIM motif probably mediates protein-protein interactions. LIM kinase-1 and LIM kinase-2 belong to a small subfamily with a unique combination of 2 N-terminal LIM motifs and a C-terminal protein kinase domain. LIMK1 is a serine/threonine kinase that regulates actin polymerization via phosphorylation and inactivation of the actin binding factor cofilin. This protein is ubiquitously expressed during development and plays a role in many cellular processes associated with cytoskeletal structure. This protein also stimulates axon growth and may play a role in brain development. LIMK1 hemizygosity is implicated in the impaired visuospatial constructive cognition of Williams syndrome. Alternative splicing results in multiple transcript variants encoding distinct isoforms.[provided by RefSeq, Feb 2011] (NCBI Entrez Gene Database, 3984)
Link: http://www.ncbi.nlm.nih.gov/gene/3984

Genes (6):
- LIMK1 (LIM domain kinase 1)
- CFL1 (cofilin 1)
- BMPR2 (bone morphogenetic protein receptor type 2)
- MAPKAPK2 (MAPK activated protein kinase 2)
- DSTN (destrin, actin depolymerizing factor)
- CFL2 (cofilin 2)
